Compound: PD056620
Species: Homo sapiens
Database: Probes & Drugs

Targets (4):
- RECQL (RecQ like helicase): biochemical pActivity 4.4
- KDM4E (lysine demethylase 4E): biochemical pActivity 4.5
- ALDH1A1 (aldehyde dehydrogenase 1 family member A1): biochemical pActivity 4.55
- HPGD (15-hydroxyprostaglandin dehydrogenase): biochemical pActivity 4.6
